Prostate Cancer, Hereditary
Homo sapiens, Enrichr library GeDiPNet 2023

Set type: genes associated with a disease
Resource: http://gedipnet.bicnirrh.res.in/

Genes (63):
- CASP8 (caspase 8)
- OACYLP (O-acyltransferase like, pseudogene)
- PPFIBP2 (PPFIB scaffold protein 2)
- MAD1L1 (mitotic arrest deficient 1 like 1)
- MBD2 (methyl-CpG binding domain protein 2)
- KNL1 (kinetochore scaffold 1)
- CDKN1B (cyclin dependent kinase inhibitor 1B)
- MOB2 (MOB kinase activator 2)
- DENND4B (DENN domain containing 4B)
- CHEK2 (checkpoint kinase 2)
- CDCA7 (cell division cycle associated 7)
- MBNL1 (muscleblind like splicing regulator 1)
- MMP14 (matrix metallopeptidase 14)
- RNU6-456P (RNA, U6 small nuclear 456, pseudogene)
- MSMB (microseminoprotein beta)
- TSHZ1 (teashirt zinc finger homeobox 1)
- DOCK2 (dedicator of cytokinesis 2)
- BCAS1 (brain enriched myelin associated protein 1)
- INCENP (inner centromere protein)
- LINC03103 (long independently transcribed non-coding RNA 3103)
- DNMT3B (DNA methyltransferase 3 beta)
- DUBR (DPPA2 upstream binding RNA)
- BLTP3A (bridge-like lipid transfer protein family member 3A)
- HLA-DOA (major histocompatibility complex, class II, DO alpha)
- BCL2L11 (BCL2 like 11)
- HAUS6 (HAUS augmin like complex subunit 6)
- RASSF3 (Ras association domain family member 3)
- ATAT1 (alpha tubulin acetyltransferase 1)
- COL23A1 (collagen type XXIII alpha 1 chain)
- PKNOX2 (PBX/knotted 1 homeobox 2)
- RNASEL (ribonuclease L)
- B3GAT1 (beta-1,3-glucuronyltransferase 1)
- CHD3 (chromodomain helicase DNA binding protein 3)
- TOR1A (torsin family 1 member A)
- TCF4 (transcription factor 4)
- FBRSL1 (fibrosin like 1)
- SUGCT (succinyl-CoA:glutarate-CoA transferase)
- MEIS1-AS3 (MEIS1 antisense RNA 3)
- PAX9 (paired box 9)
- EMSY (EMSY transcriptional repressor, BRCA2 interacting)
- RNF43 (ring finger protein 43)
- MECOM (MDS1 and EVI1 complex locus)
- CDH1 (cadherin 1)
- TCF7L2 (transcription factor 7 like 2)
- EHBP1 (EH domain binding protein 1)
- RNU6-148P (RNA, U6 small nuclear 148, pseudogene)
- KDM2A (lysine demethylase 2A)
- RNLS (renalase, FAD dependent amine oxidase)
- RNU6-491P (RNA, U6 small nuclear 491, pseudogene)
- RFX7 (regulatory factor X7)
- ELAC2 (elaC ribonuclease Z 2)
- ADGRG1 (adhesion G protein-coupled receptor G1)
- HOXB13 (homeobox B13)
- ATM (ATM serine/threonine kinase)
- ARHGAP6 (Rho GTPase activating protein 6)
- BCL2 (BCL2 apoptosis regulator)
- POU2F2 (POU class 2 homeobox 2)
- MYO9B (myosin IXB)
- LARP4B (La ribonucleoprotein 4B)
- TTC28 (tetratricopeptide repeat domain 28)
- MAP2K1 (mitogen-activated protein kinase kinase 1)
- RN7SKP114 (RN7SK pseudogene 114)
- ITGB8 (integrin subunit beta 8)
